mitochondrial complex IV deficiency nuclear type 21
Danio rerio, Alliance of Genome Resources disease annotations

A COX deficiency, benign infantile mitochondrial myopathy that has material basis in homozygous mutation in the NDUFA4 gene on chromosome 7p21.3.

Identifier: DOID:0070506
Synonyms: MC4DN21; NDUFA4-RELATED CONDITION
Parent terms: is a autosomal recessive disease; is a COX deficiency, benign infantile mitochondrial myopathy
Evidence codes: IEA electronic annotation

Associated genes (2):
- coxfa4b (cytochrome c oxidase associated subunit FA4 b): implicated via orthology, IEA based on COXFA4 (Hsa)
- coxfa4a (cytochrome c oxidase associated subunit FA4 a): implicated via orthology, IEA based on COXFA4 (Hsa)
